Organism: Homo sapiens
Source: Enrichr library Jensen DISEASES
Set type: genes associated with a disease
Resource: http://diseases.jensenlab.org/

Genes (18):
- DIDO1 (death inducer-obliterator 1)
- DSN1 (DSN1 component of MIS12 kinetochore complex)
- HEPHL1 (hephaestin like 1)
- HSA-MIR-1288-3P
- HSA-MIR-3184-3P
- HSA-MIR-4446-3P
- KRTAP5-4 (keratin associated protein 5-4)
- MTHFR (methylenetetrahydrofolate reductase)
- MUTYH (mutY DNA glycosylase)
- NEIL2 (nei like DNA glycosylase 2)
- NTHL1 (nth like DNA glycosylase 1)
- OR1B1 (olfactory receptor family 1 subfamily B member 1)
- PTGS2 (prostaglandin-endoperoxide synthase 2)
- RAB5IF (RAB5 interacting factor)
- RBM39 (RNA binding motif protein 39)
- RNF34 (ring finger protein 34)
- TAS2R16 (taste 2 receptor member 16)
- ZSWIM7 (zinc finger SWIM-type containing 7)

Set: Colorectal adenoma
